# p3 part of the ZL core

Organism: Mus musculus (genes given as human orthologs)
Source: Harmonizome dataset Allen Brain Atlas Adult Mouse Brain Tissue Gene Expression Profiles
Set type: tissue
Association: gene-tissue associations by differential expression of gene across tissues
Measurement: gene expression by in situ hybridization

High expression (220):
PCDHA1, LAMP2, PCDH9, BMPER, ANKLE1, ADCY10, PCDHB3, IQCK, MMP20, OR6A2, FRMPD2, KRT31, WDR64, LY96, WFDC5, SDF2L1, C6orf15, TRDMT1, VAMP3, HYCC2, GPX1, TP63, CENPC, FABP1, MEIOB,
TMEM139, GJC1, RDH14, GPR82, MYO5A, GJB3, LANCL3, TM7SF2, SPAG16, PRKD1, FHDC1, PTPN7, THEMIS, LRRN4, ARHGAP6, TACC3, RASL12, NAPEPLD, LRRC36, EPO, OAS2, USP44, SLC22A15, TLN2, CLDND2,
PLEKHA8, OXNAD1, RHOU, TECTA, FRAS1, HAS2, ZSCAN21, FIGN, DPT, NOX4, ABHD12B, PIGV, RABGAP1L, TAB3, EEF2KMT, UBE3D, TOPBP1, OR1N2, LRRC72, ITGB3, CDC6, PRSS41, PINX1, MCU, TEX56P,
DNAAF19, HCRT, SACK1E, CCDC78, PTK6, BRI3BP, PEAK1, HTRA4, ADARB2, MRPL57, SYT9, COLGALT2, SAMD5, GBE1, FAM161A, PKD2, TTLL8, ERO1B, ADGRF5, SDHAF3, MYADML2, GART, TFAP2E, GRK1, SOCS6,
SLC10A6, CRYBG1, OR7A17, SUPV3L1, APOA5, OR10V1, SH3D19, MINDY2, LIG4, ZP2, RAB3C, ODAD4, FARP1, RAI14, ITGAE, PPARD, TFCP2L1, TRIM65, RAMP3, FREY1, PARP2, WNT3A, FRYL, EML3, LEF1,
TMC3, SLC35E2B, SPTLC2, MYH13, GHRL, PRSS37, BACH2, NRL, CFAP96, CDC25C, WFDC9, TPGS1, ATG4A, EXTL3, TNNT1, LRTM2, CAMK1D, TAS2R13, PUSL1, IAH1, PRSS27, RIT1, MAGEE2, QRFPR, VASH2,
CSE1L, JAG1, PTF1A, PLEC, CLEC1B, PLEKHG1, DDAH1, RBMS1, VSIG8, KHDC4, SMIM20, LCN8, SHC3, GSS, SYDE2, STRAP, VWC2, CRYBB3, FGD5, FCGBP, SEMA4D, GABRR1, SLC37A1, VMO1, AFP,
OR5AR1, SART1, WDR86, NALCN, LMBR1, SLC45A1, ZNF385A, ST6GALNAC1, LRAT, WDR62, CCDC60, CDC42EP2, KLHL11, SECISBP2L, LAMA5, SIGLECL1, RAB4A, ADRA2A, RAB37, ADAMTS19, FLNB, PMCH, BHLHE23, VANGL1, ATAD5,
SPACA4, MTMR7, TXN, CLVS1, CPA2, FBXO48, SQSTM1, HSD17B1, ENAH, CNKSR1, TMEM222, CACNB2, NOPCHAP1, SYDE1, POLB, TPRG1L, RBM45, C2CD3, ADAM21, SMIM23

Low expression (206):
TAAR2, NUFIP1, C12orf42, TLR8, FAM228B, GATA4, OR6B1, CDKL4, ATP10B, LPAR5, SLC35D4, RPA3, HSD3B1, COMMD2, TMTC3, KRT76, SMAD3, KRT32, DGKZ, CCR8, GTSF1L, MESP1, DUOXA2, TAGLN2, SLC6A14,
C8orf58, AADAC, LRRC14B, CFLAR, STMND1, PPP1R14D, SLAIN2, H3C15, GLOD5, HLTF, TOM1L1, KDM2B, AHSG, GPX7, DDR2, UPK1B, GBP6, GRXCR2, MAML3, GLIS3, ZNF780B, MRPS18C, XTBD1, B3GNT2, C11orf86,
NIPA2, PLSCR1, PGC, CFAP206, KLHL42, KRT39, WSCD2, PCDHGB1, TMEM221, AMPD1, PKD1L3, GPR18, PPIE, RNF40, IL24, LAYN, GFPT2, AQP7, SLCO1B3, MMP19, C5AR2, CENPN, BLZF1, KCNG1, SLC47A1,
ANKEF1, MOB3A, MEOX1, OCSTAMP, SNX4, ME2, ATAD2, TOR3A, CRIPT, MAP4K1, FAM90A1, PKHD1, GDF9, USB1, SLC9A3, NUFIP2, GLDN, DCBLD1, TRMT6, AADACL4, HEATR6, STEAP3, NME8, SLC25A24, CLN8,
WFIKKN1, ZNF467, APOL2, DHPS, VPS36, HSPB1, PIN1, LMNB2, LY6G5C, CD96, PGGHG, DDX19A, SLC35G1, A1CF, RTN4RL2, TMEM255B, RSPO2, LZTFL1, PKIB, AGRP, SDR42E1, FAM47A, MCEMP1, PLPP5, GRAMD2A,
PYCR1, PPM1D, FNDC8, C2orf76, SLC22A25, OR4D5, C1QTNF2, SIRPB1, ZNF282, GPSM3, RRAS, C8G, UNC13D, BRCC3, SFRP1, BTK, FIGNL1, SPMIP8, CHST15, C17orf67, DLGAP2, MMD2, AOX1, IGFBP6, CEP72,
METTL24, CIC, RAB2B, NAF1, ALG1, APOOL, SUSD4, POLR3G, CRY1, PTPMT1, TMEM37, ITPR3, LACC1, ITGBL1, MTHFD1L, BCL2A1, TRIML1, LRRC73, RC3H1, SH2D1A, MMP11, TMEM101, COP1, LEO1, CSTPP1,
KLF11, CTDSPL, ACSM4, MRPS6, ARHGEF26, TAP2, EIF3K, PIGC, PSMD12, TAMM41, FGB, CEBPE, RNF144A, HPS4, C5orf63, EPHX1, CCDC171, SSMEM1, FBXO47, UBQLN3, DPM2, PGGT1B, BCLAF3, TTC9B, TTLL4,
RMND5B, LOC100129520, GRIK4, GCNT2, FUNDC1, IFT54
